# Kleefstra syndrome

Organism: Homo sapiens
Source: Alliance of Genome Resources disease annotations
Evidence codes: IAGP association of genotype and phenotype; IDA direct assay

A syndrome that is characterized by developmental delay and intellectual disability, severely limited or absent speech, and weak muscle tone.

Associated genes (1):
- EHMT1 (euchromatic histone lysine methyltransferase 1): implicated, IDA PMID:21538692; IAGP PMID:21910222

Further genes annotated to more specific terms (3):
- EHMT2 (euchromatic histone lysine methyltransferase 2)
- KMT2D (lysine methyltransferase 2D)
- KMT2C (lysine methyltransferase 2C)

Identifier: DOID:0080597
Parent terms: is a intellectual disability; is a congenital heart disease; is a syndrome; is a Craniofacial Abnormalities
Child terms with annotated genes: Kleefstra syndrome 1 (2); Kleefstra syndrome 2 (2)
